Organism: Mus musculus
Source: Mouse Genome Informatics, Mammalian Phenotype annotations of single-gene genotypes

Genes whose perturbation gives this phenotype (134):
- Abcg1 (ATP binding cassette subfamily G member 1): Abcg1<tm1Dgen>/Abcg1<tm1Dgen> PMID:18322240
- Adrm1 (adhesion regulating molecule 1 26S proteasome ubiquitin receptor): Adrm1<Gt(OST128063)Lex>/Adrm1<Gt(OST128063)Lex> PMID:21048919
- Agtpbp1 (ATP/GTP binding protein 1): Agtpbp1<atms>/Agtpbp1<atms> PMID:12787314
- Akap9 (A kinase anchor protein 9): Akap9<tm1a(KOMP)Wtsi>/Akap9<+> PMID:24652767
- B4galnt3 (beta-1,4-N-acetyl-galactosaminyl transferase 3): B4galnt3<tm1a(EUCOMM)Wtsi>/B4galnt3<tm1a(EUCOMM)Wtsi>
- B4galt3 (UDP-Gal:betaGlcNAc beta 1,4-galactosyltransferase, polypeptide 3): B4galt3<em1Masn>/B4galt3<em1Masn> PMID:37901252
- Bbc3 (BCL2 binding component 3): Bbc3<tm1Ast>/Bbc3<tm1Ast> PMID:18287039
- Bcl11a (BCL11 transcription factor A): Bcl11a<tm1Ngc>/Bcl11a<tm1Ngc> PMID:12717432
- Bcl11b (B cell leukemia/lymphoma 11B): Bcl11b<tm1Jpk>/Bcl11b<tm1Jpk> PMID:12717433
- Bcl2l11 (BCL2 like 11): Bcl2l11<tm1.1Ast>/Bcl2l11<tm1.1Ast> PMID:10576740; Bcl2l11<tm3Rjd>/Bcl2l11<tm3Rjd> PMID:19841067; Bcl2l11<tm1.1Ast>/Bcl2l11<tm1.1Ast> PMID:19841067
- Bcl3 (B cell leukemia/lymphoma 3): Bcl3<m1Btlr>/Bcl3<m1Btlr>; Bcl3<m1Btlr>/Bcl3<+>
- Bhlhe40 (basic helix-loop-helix family, member e40): Bhlhe40<tm1Tan>/Bhlhe40<tm1Tan> PMID:11668339
- Blnk (B cell linker): Blnk<m1Btlr>/Blnk<m1Btlr>
- Bmf (BCL2 modifying factor): Bmf<tm1Rjd>/Bmf<tm1Rjd> PMID:19841067
- Card11 (caspase recruitment domain family, member 11): Card11<tm1Xav>/Card11<tm1Xav> PMID:16751370; Card11<M7Btlr>/Card11<M7Btlr>; Card11<m8Btlr>/Card11<m8Btlr>; 1 more
- Casp8 (caspase 8): Casp8<m1Btlr>/Casp8<m1Btlr>
- Ccr2 (C-C motif chemokine receptor 2): Ccr2<tm1Mae>/Ccr2<tm1Mae> PMID:10843684
- Ccr4 (C-C motif chemokine receptor 4): Ccr4<tm1Pwr>/Ccr4<tm1Pwr> PMID:15593118
- Cd19 (CD19 antigen): Cd19<tm1Tft>/Cd19<tm1Tft> PMID:16507897
- Cd274 (CD274 antigen): Cd274<tm1Lpc>/Cd274<tm1Lpc> PMID:15030776; Cd274<tm1Lpc>/Cd274<tm1Lpc> PMID:19710456
- Cd3e (CD3 antigen, epsilon polypeptide): Cd3e<m2Btlr>/Cd3e<m2Btlr>
- Cd4 (CD4 antigen): Cd4<tm1Mak>/Cd4<tm1Mak> PMID:1832488; Cd4<tm1Knw>/Cd4<tm1Knw> PMID:14688093; Cd4<tm1Jrp>/Cd4<tm1Jrp> PMID:9551897; 3 more
- Cd74 (CD74 antigen (invariant polypeptide of major histocompatibility complex, class II antigen-associated)): Cd74<tm1Doi>/Cd74<tm1Doi> PMID:7679955
- Cd79b (CD79B antigen): Cd79b<m1Btlr>/Cd79b<m1Btlr>
- Cd8a (CD8 subunit alpha): Cd8a<tm1Asin>/Cd8a<tm1Mak> PMID:17082573
- Cdk6 (cyclin dependent kinase 6): Cdk6<tm1Phin>/Cdk6<tm1Phin> PMID:21508411; Cdk6<tm2.1Phin>/Cdk6<tm2.1Phin> PMID:21508411; Cdk6<tm4.1Phin>/Cdk6<tm4.1Phin> PMID:21508411
- Cdkn2a (cyclin dependent kinase inhibitor 2A): Cdkn2a<tm2.1Rdp>/Cdkn2a<tm2.1Rdp> PMID:11544531
- Ciita (class II transactivator): Ciita<tm1Ccum>/Ciita<tm1Ccum> PMID:9164958; Ciita<tm1Ccum>/Ciita<tm1Ccum> PMID:10201997; Ciita<tm1Jpyt>/Ciita<tm1Jpyt> PMID:10452977
- Cimap2 (ciliary microtubule associated protein 2): Cimap2<Retro>/Cimap2<Retro> PMID:25883318; Cimap2<Retro>/Cimap2<+> PMID:25883318
- Clec4g (C-type lectin domain family 4, member g): Clec4g<tm1.1Fhe>/Clec4g<tm1.1Fhe> PMID:19632227
- Col3a1 (collagen, type III, alpha 1): Col3a1<m1Btlr>/Col3a1<m1Btlr>
- Cpap (centrosome assembly and centriole elongation protein): Cpap<tm1a(EUCOMM)Wtsi>/Cpap<tm1a(EUCOMM)Wtsi> PMID:23166506
- Crtam (cytotoxic and regulatory T cell molecule): Crtam<tm1Achn>/Crtam<tm1Achn> PMID:18329370
- Ctsl (cathepsin L): Ctsl<nkt>/Ctsl<nkt> PMID:15905545; Ctsl<m1Btlr>/Ctsl<m1Btlr>
- Dbn1 (drebrin 1): Dbn1<tm1b(KOMP)Wtsi>/Dbn1<+>
- Dcaf15 (DDB1 and CUL4 associated factor 15): Dcaf15<tm1a(EUCOMM)Hmgu>/Dcaf15<tm1a(EUCOMM)Hmgu>
- Dck (deoxycytidine kinase): Dck<m1Btlr>/Dck<m1Btlr>
- Dll1 (delta like canonical Notch ligand 1): Dll1<tm1Gos>/Dll1<+> PMID:19562077
- Dnajc11 (DnaJ heat shock protein family (Hsp40) member C11): Dnajc11<spc>/Dnajc11<spc> PMID:25111180
- Dock2 (dedicator of cyto-kinesis 2): Dock2<m5Btlr>/Dock2<m5Btlr>; Dock2<m5Btlr>/Dock2<+>; Dock2<m8Btlr>/Dock2<m8Btlr>; 5 more
- Dpp4 (dipeptidylpeptidase 4): Dpp4<tm1(DPP4)Vlcg>/? PMID:27795435
- Duoxa2 (dual oxidase maturation factor 2): Duoxa2<tm1b(KOMP)Wtsi>/Duoxa2<tm1b(KOMP)Wtsi>
- E2f1 (E2F transcription factor 1): E2f1<tm1Meg>/E2f1<tm1Meg> PMID:8653790
- Ebf1 (early B cell factor 1): Ebf1<M4Btlr>/Ebf1<M4Btlr>; Ebf1<m6Btlr>/Ebf1<m6Btlr>
- Ebi3 (Epstein-Barr virus induced gene 3): Ebi3<Gt716Lex>/Ebi3<Gt716Lex> PMID:23102608
- Elmo1 (engulfment and cell motility 1): Elmo1<m3Btlr>/Elmo1<m3Btlr>; Elmo1<M4Btlr>/Elmo1<M4Btlr>
- Epm2a (epilepsy, progressive myoclonic epilepsy, type 2 gene alpha): Epm2a<Tg(TcraK,TcrbK)TG-BFlv>/Epm2a<+> PMID:1532662
- Ferry3 (FERRY endosomal RAB5 effector complex subunit 3): D6Wsu163e<tm1b(EUCOMM)Wtsi>/D6Wsu163e<tm1b(EUCOMM)Wtsi>
- Foxp2 (forkhead box P2): Foxp2<tm2.2Woen>/Foxp2<+> PMID:19490899
- Foxp3 (forkhead box P3): Foxp3<tm1Tch>/Y PMID:16275384
- Gmds (GDP-mannose 4, 6-dehydratase): Gmds<tm1a(KOMP)Wtsi>/Gmds<tm1a(KOMP)Wtsi>
- Gpr15 (G protein-coupled receptor 15): Gpr15<tm1.1Litt>/Gpr15<tm1.1Litt> PMID:23661644
- H2 (histocompatibility-2, MHC): H2<dlAb1-Ea>/H2<dlAb1-Ea> PMID:10468609
- H2-Aa (histocompatibility 2, class II antigen A, alpha): H2-Aa<b-tm1Blt>/H2-Aa<b-tm1Blt> PMID:8398989
- H2-Ab1 (histocompatibility 2, class II antigen A, beta 1): H2-Ab1<b-tm1Doi>/H2-Ab1<b-tm1Doi> PMID:1909605; H2-Ab1<b-tm1Gru>/H2-Ab1<b-tm1Gru> PMID:1910207
- Havcr1 (hepatitis A virus cellular receptor 1): Havcr1<tm1Kuch>/Havcr1<tm1Kuch> PMID:22773818
- Hells (helicase, lymphoid specific): Hells<tm1Kmu>/Hells<tm1Kmu> PMID:10781083
- Hmgn5 (high-mobility group nucleosome binding domain 5): Hmgn5<tm1.2Mbus>/Hmgn5<tm1.2Mbus> PMID:23620591; Hmgn5<tm1.2Mbus>/Y PMID:23620591
- Ifi44 (interferon-induced protein 44): Ifi44<tm1b(KOMP)Wtsi>/Ifi44<tm1b(KOMP)Wtsi> PMID:32611756
- Ifnar1 (interferon (alpha and beta) receptor 1): Ifnar1<tm1Agt>/Ifnar1<tm1Agt> PMID:26867177
- Ifng (interferon gamma): Ifng<tm1Ts>/Ifng<tm1Ts> PMID:9973424
- Ighg2c (immunoglobulin heavy constant gamma 2C): Ighg2c<em1Wliu>/Ighg2c<em1Wliu> PMID:35133976
- Ikzf1 (IKAROS family zinc finger 1): Ikzf1<m1Btlr>/Ikzf1<m1Btlr>; Ikzf1<m2Btlr>/Ikzf1<m2Btlr>; Ikzf1<m3Btlr>/Ikzf1<m3Btlr>
- Il2 (interleukin 2): Il2<tm1Hor>/Il2<tm1Hor> PMID:7589128
- Il2rb (interleukin 2 receptor, beta chain): Il2rb<tm1Mak>/Il2rb<tm1Mak> PMID:7770771
- Il6st (interleukin 6 signal transducer): Il6st<tm1Thir>/Il6st<tm1Thir> PMID:10661409
- Inpp5d (inositol polyphosphate-5-phosphatase D): Inpp5d<m5Btlr>/Inpp5d<m5Btlr>
- Itgad (integrin, alpha D): Itgad<tm1Bll>/Itgad<tm1Bll> PMID:15210787
- Itgal (integrin alpha L): Itgal<tm1Hogg>/Itgal<tm1Hogg> PMID:10224287
- Itgam (integrin alpha M): Itgam<tm1Bll>/Itgam<tm1Bll> PMID:15210787
- Itk (IL2 inducible T cell kinase): Itk<tm1Ljb>/Itk<tm1Ljb> PMID:12055226
- Jak3 (Janus kinase 3): Jak3<M1Pgrs>/Jak3<M1Pgrs> PMID:22363534
- Kif15 (kinesin family member 15): Kif15<em1Lium>/Kif15<em1Lium> PMID:36934586
- Klhl6 (kelch-like 6): Klhl6<M3Btlr>/Klhl6<M3Btlr>; Klhl6<em1(IMPC)Ccpcz>/Klhl6<em1(IMPC)Ccpcz>
- Lag3 (lymphocyte-activation gene 3): Lag3<tm1Doi>/Lag3<tm1Doi> PMID:15100286
- Lgals2 (lectin, galactose-binding, soluble 2): Lgals2<tm1.1Cfg>/Lgals2<tm1.1Cfg> PMID:23118208
- Lig4 (ligase IV, DNA, ATP-dependent): Lig4<m1Btlr>/Lig4<m1Btlr>
- Mirc16: Mirc16<tm1.2Czc>/Mirc16<tm1.2Czc> PMID:22916024
- Mpzl2 (myelin protein zero-like 2): Mpzl2<tm1Lex>/Mpzl2<tm1Lex>
- Mtor (mechanistic target of rapamycin kinase): Mtor<tm1Lgm>/Mtor<tm1Lgm> PMID:21079150
- Myct1 (myc target 1): Myct1<em1Choi>/Myct1<em1Choi> PMID:33658356
- Ncf2 (neutrophil cytosolic factor 2): Ncf2<tm1b(EUCOMM)Wtsi>/Ncf2<+> PMID:28471497
- Nckap1l (NCK associated protein 1 like): Nckap1l<m1Btlr>/Nckap1l<m1Btlr>
- Ncoa3 (nuclear receptor coactivator 3): Ncoa3<tm1Jxu>/Ncoa3<tm1Jxu> PMID:16675958
- Nedd4 (neural precursor cell expressed, developmentally down-regulated 4): Nedd4<Gt(XA209)Byg>/Nedd4<Gt(XA209)Byg> PMID:18931680; Nedd4<Gt(XB398)Byg>/Nedd4<Gt(XB398)Byg> PMID:18931680
- Nfkb2 (nuclear factor of kappa light polypeptide gene enhancer in B cells 2, p49/p100): Nfkb2<tm2Brv>/Nfkb2<tm2Brv> PMID:9432976; Nfkb2<Lym1>/Nfkb2<Lym1> PMID:18025196; Nfkb2<m3Btlr>/Nfkb2<m3Btlr>; 1 more
- Npy1r (neuropeptide Y receptor Y1): Npy1r<tm1.1Wpg>/Npy1r<tm1.1Wpg> PMID:16330815
- Nrbp1 (nuclear receptor binding protein 1): Nrbp1<tm3b(EUCOMM)Wtsi>/Nrbp1<+>
- Nup210 (nucleoporin 210): Nup210<tm1b(EUCOMM)Hmgu>/Nup210<tm1b(EUCOMM)Hmgu> PMID:30323813
- Pdcd1lg2 (programmed cell death 1 ligand 2): Pdcd1lg2<tm3Shr>/Pdcd1lg2<tm3Shr> PMID:16606670
- Pik3c2a (phosphatidylinositol-4-phosphate 3-kinase catalytic subunit type 2 alpha): Pik3c2a<Gt(OST288105)Lex>/Pik3c2a<Gt(OST288105)Lex> PMID:20974805
- Pip4k2c (phosphatidylinositol-5-phosphate 4-kinase, type II, gamma): Pip4k2c<tm1b(KOMP)Wtsi>/Pip4k2c<tm1b(KOMP)Wtsi> PMID:27313209
- Pitx3 (paired-like homeodomain transcription factor 3): Pitx3<eyl>/Pitx3<eyl> PMID:20033184
- Pla2g2d (phospholipase A2, group IID): Pla2g2d<tm1.1Mhg>/Pla2g2d<tm1.1Mhg> PMID:26392224
- Ppp5c (protein phosphatase 5, catalytic subunit): Ppp5c<tm1a(EUCOMM)Wtsi>/Ppp5c<tm1a(EUCOMM)Wtsi> PMID:24652767
- Prkcb (protein kinase C, beta): Prkcb<M4Btlr>/Prkcb<M4Btlr>
- Prkch (protein kinase C, eta): Prkch<tm1.2Gasc>/Prkch<tm1.2Gasc> PMID:22155788
- Prkdc (protein kinase, DNA activated, catalytic polypeptide): Prkdc<m6Btlr>/Prkdc<m6Btlr>; Prkdc<m18Btlr>/Prkdc<m18Btlr>
- Prmt3 (protein arginine N-methyltransferase 3): Prmt3<tm1a(EUCOMM)Wtsi>/Prmt3<tm1a(EUCOMM)Wtsi> PMID:24652767
- Ptpn22 (protein tyrosine phosphatase, non-receptor type 22 (lymphoid)): Ptpn22<tm1.1Kas>/Ptpn22<tm1.1Kas> PMID:21841778
- Ptprc (protein tyrosine phosphatase receptor type C): Ptprc<M9Btlr>/Ptprc<M9Btlr>
- Rac2 (Rac family small GTPase 2): Rac2<M4Btlr>/Rac2<M4Btlr>; Rac2<M4Btlr>/Rac2<+>; Rac2<M5Btlr>/Rac2<M5Btlr>; 1 more
- Rag1 (recombination activating 1): Rag1<m4Btlr>/Rag1<m4Btlr>
- Rel (Rel proto-oncogene, NFKB subunit): Rel<M1Btlr>/Rel<M1Btlr>
- Rgs3 (regulator of G-protein signaling 3): Rgs3<tm1Ndul>/Rgs3<tm1Ndul> PMID:24077945
- Rorc (RAR-related orphan receptor gamma): Rorc<m3Btlr>/Rorc<m3Btlr>
- Rras (RAS oncogene related): Rras<Gt(OST24882)Lex>/Rras<Gt(OST24882)Lex>
- Rubcn (RUN domain and cysteine-rich domain containing, Beclin 1-interacting protein): Rubcn<em1Dgre>/Rubcn<em1Dgre> PMID:27096368
- S1pr1 (sphingosine-1-phosphate receptor 1): S1pr1<tm1.1Thla>/S1pr1<tm1.1Thla> PMID:20584883
- Sgpl1 (sphingosine phosphate lyase 1): Sgpl1<Gt(OST58278)Lex>/Sgpl1<Gt(OST58278)Lex> PMID:19119317
- Sgsm1 (small G protein signaling modulator 1): Sgsm1<tm1b(EUCOMM)Wtsi>/Sgsm1<tm1b(EUCOMM)Wtsi>
- Sh2d1a (SH2 domain containing 1A): Sh2d1a<tm1Lyin>/Sh2d1a<tm1Lyin> PMID:12966553; Sh2d1a<tm1Lyin>/Y PMID:12966553
- Siglec1 (sialic acid binding Ig-like lectin 1, sialoadhesin): Siglec1<tm1Croc>/Siglec1<tm1Croc> PMID:16449664
- Sik3 (SIK family kinase 3): Sik3<tm1a(EUCOMM)Hmgu>/Sik3<tm1a(EUCOMM)Hmgu>
- Smcr8 (Smith-Magenis syndrome chromosome region, candidate 8 homolog (human)): Smcr8<em2Btlr>/Smcr8<em2Btlr> PMID:30442666; Smcr8<em1Btlr>/Smcr8<em1Btlr> PMID:30442666
- Spata31f3 (spermatogenesis associated 31 subfamily F member 3): Spata31f3<em1(IMPC)Ccpcz>/Spata31f3<em1(IMPC)Ccpcz>
- Spns2 (SPNS lysolipid transporter 2, sphingosine-1-phosphate): Spns2<tm1.2Nmoc>/Spns2<tm1.2Nmoc> PMID:22406534; Spns2<tm1b(KOMP)Wtsi>/Spns2<tm1b(KOMP)Wtsi> PMID:22664872; Spns2<tm1a(KOMP)Wtsi>/Spns2<tm1a(KOMP)Wtsi> PMID:22664872
- Spta1 (spectrin alpha, erythrocytic 1): Spta1<sph-ha>/Spta1<sph-ha> PMID:1934076
- Syk (spleen tyrosine kinase): Syk<tm2.1(ZAP70)Fkfr>/Syk<tm2.1(ZAP70)Fkfr> PMID:22728826
- Tbx21 (T-box 21): Tbx21<m1Btlr>/Tbx21<m1Btlr>
- Tcf12 (transcription factor 12): Tcf12<tm1Zhu>/Tcf12<tm1Zhu> PMID:18384878; Tcf12<m1Btlr>/Tcf12<m1Btlr>; Tcf12<M2Btlr>/Tcf12<M2Btlr>; 2 more
- Tcra (T cell receptor alpha chain): Tcra<Ln3Jae>/Tcra<+> PMID:17617584
- Tg (thyroglobulin): Tg<m4Btlr>/Tg<m4Btlr>
- Themis (thymocyte selection associated): Themis<m2Btlr>/Themis<m2Btlr>
- Tmem127 (transmembrane protein 127): Tmem127<tm1(KOMP)Wtsi>/Tmem127<tm1(KOMP)Wtsi>
- Tnf (tumor necrosis factor): Tnf<tm2Gkl>/Tnf<+> PMID:12486099
- Tnfaip3 (tumor necrosis factor, alpha-induced protein 3): Tnfaip3<tm3.1Ama>/Tnfaip3<tm3.1Ama> PMID:23602765; Tnfaip3<tm4.1Ama>/Tnfaip3<tm4.1Ama> PMID:23602765
- Tnfrsf21 (tumor necrosis factor receptor superfamily, member 21): Tnfrsf21<tm1Vmd>/Tnfrsf21<tm1Vmd> PMID:11714751
- Tom1l2 (target of myb1-like 2 (chicken)): Tom1l2<Gt(XG909)Byg>/Tom1l2<Gt(XG909)Byg> PMID:18343975
- Trib2 (tribbles pseudokinase 2): Trib2<tm1Lex>/Trib2<tm1Lex>
- Unc13d (unc-13 homolog D): Unc13d<Jinx>/Unc13d<Jinx> PMID:17420270
- Usp17lc (ubiquitin specific peptidase 17-like C): Usp17lc<tm1Khb>/Usp17lc<+> PMID:22984479
- Wdr41 (WD repeat domain 41): Wdr41<m2Btlr>/Wdr41<m2Btlr> PMID:30442666; Wdr41<m1Btlr>/Wdr41<m1Btlr> PMID:30442666
- Zbtb7b (zinc finger and BTB domain containing 7B): Zbtb7b<hd>/Zbtb7b<hd> PMID:9653162; Zbtb7b<tm1Itan>/Zbtb7b<tm1.1Tani> PMID:18776907; Zbtb7b<tm1Itan>/Zbtb7b<tm2Itan> PMID:18776907; 2 more

Further genes annotated to more specific terms (60):
- Aldh1l2 (aldehyde dehydrogenase 1 family, member L2)
- Apbb1ip (amyloid beta precursor protein binding family B member 1 interacting protein)
- Arhgef1 (Rho guanine nucleotide exchange factor 1)
- Atm (ataxia telangiectasia mutated)
- Bach2 (BTB and CNC homology, basic leucine zipper transcription factor 2)
- Btbd3 (BTB domain containing 3)
- Bud13 (BUD13 homolog)
- Cd22 (CD22 antigen)
- Cd38 (CD38 antigen)
- Cd8b1 (CD8 subunit beta 1)
- Cog6 (component of oligomeric golgi complex 6)
- Cpm (carboxypeptidase M)
- Ctla4 (cytotoxic T-lymphocyte-associated protein 4)
- Cxcr2 (C-X-C motif chemokine receptor 2)
- Dcaf5 (DDB1 and CUL4 associated factor 5)
- Dclre1c (DNA cross-link repair 1C)
- Diaph1 (diaphanous related formin 1)
- Dicer1 (dicer 1, ribonuclease type III)
- Dnajc3 (DnaJ heat shock protein family (Hsp40) member C3)
- Dock8 (dedicator of cytokinesis 8)
- Dusp5 (dual specificity phosphatase 5)
- Fbxo7 (F-box protein 7)
- Fgl1 (fibrinogen-like protein 1)
- Gk5 (glycerol kinase 5)
- Hbs1l (Hbs1-like (S. cerevisiae))
- Klk10 (kallikrein related-peptidase 10)
- Krt1 (keratin 1)
- Lair1 (leukocyte-associated Ig-like receptor 1)
- Lepr (leptin receptor)
- Lgr5 (leucine rich repeat containing G protein coupled receptor 5)
- Lmbr1l (limb region 1 like)
- Nfkb1 (nuclear factor of kappa light polypeptide gene enhancer in B cells 1, p105)
- Nlrp1a (NLR family, pyrin domain containing 1A)
- Nub1 (negative regulator of ubiquitin-like proteins 1)
- Nxn (nucleoredoxin)
- Pank2 (pantothenate kinase 2)
- Parp1 (poly (ADP-ribose) polymerase family, member 1)
- Pax5 (paired box 5)
- Pepd (peptidase D)
- Pik3r1 (phosphoinositide-3-kinase regulatory subunit 1)
- Plcg2 (phospholipase C, gamma 2)
- Pnp (purine-nucleoside phosphorylase)
- Ppp3cb (protein phosphatase 3, catalytic subunit, beta isoform)
- Psmb11 (proteasome (prosome, macropain) subunit, beta type, 11)
- Ptpn6 (protein tyrosine phosphatase, non-receptor type 6)
- Rasgrp1 (RAS guanyl releasing protein 1)
- Snrnp40 (small nuclear ribonucleoprotein 40 (U5))
- Spred1 (sprouty protein with EVH-1 domain 1, related sequence)
- Stat1 (signal transducer and activator of transcription 1)
- Stk4 (serine/threonine kinase 4)
- Tap2 (transporter 2, ATP-binding cassette, sub-family B (MDR/TAP))
- Tmprss6 (transmembrane serine protease 6)
- Tnfrsf1a (tumor necrosis factor receptor superfamily, member 1a)
- Tnfrsf9 (tumor necrosis factor receptor superfamily, member 9)
- Tnk2 (tyrosine kinase, non-receptor, 2)
- Ube3c (ubiquitin protein ligase E3C)
- Vav1 (vav guanine nucleotide exchange factor 1)
- Xrcc5 (X-ray repair complementing 5)
- Zap70 (zeta-chain (TCR) associated protein kinase)
- Zbtb1 (zinc finger and BTB domain containing 1)

Phenotype: increased CD8-positive, alpha-beta T cell number
greater number of the regulatory subset of T lymphocytes that are involved in MHC class I restricted interactions
Identifier: MP:0008078
Synonyms: increased CD8+ T cell number; increased CD8-positive T cell number
Parent terms: is a abnormal CD8-positive, alpha-beta T cell number; is a increased alpha-beta T cell number
Child terms with annotated genes: increased CD8-positive, alpha-beta memory T cell number (84); increased KLRG1+ CD8-positive alpha-beta T cell number (4); increased CD8-positive, CD25-positive alpha-beta T cell number (3)
